# histone H3K deacetylase activity

Organism: Bos taurus
Source: Gene Ontology annotations
Aspect: molecular function
Evidence codes: IEA electronic annotation

Removal of an acetyl group from a lysine residue in a histone H3.

Genes annotated directly (1):
- SIRT1 (sirtuin 1): enables, IEA

Further genes annotated to more specific terms (2):
- SIRT6 (sirtuin 6)
- SIRT7 (sirtuin 7)

Identifier: GO:0141050
Parent terms: is a histone deacetylase activity
Child terms with annotated genes: histone H3K14 deacetylase activity, NAD-dependent (1); histone H3K9 deacetylase activity, NAD-dependent (2); histone H3K18 deacetylase activity, NAD-dependent (2); histone H3K56 deacetylase activity, NAD-dependent (1)
